Organism: Homo sapiens
Source: DSigDB
Evidence: text mining of abstracts

Genes named with it (16):
- ACHE (acetylcholinesterase (Yt blood group)): PMID 20420900, 24100926, 22348922, 23461849, 20737266, 20144879
- ZC4H2 (zinc finger C4H2-type containing): PMID 21669164, 22015194, 24968581, 23257144, 23257143
- CA3 (carbonic anhydrase 3): PMID 20464515, 23126205, 20655376, 24002180, 23833560, 20600646
- CASP3 (caspase 3): PMID 21715258, 22484544, 24706298, 24486908, 20839013, 20963815
- NPY (neuropeptide Y): PMID 20934916, 23016669, 25033180, 24289760, 20113637
- JUP (junction plakoglobin): PMID 21935729, 23596796, 22742831, 20384720, 21138736
- CDT1 (chromatin licensing and DNA replication factor 1): PMID 20233212, 23333826, 23333826, 21733412, 21733412, 21718295
- GFAP (glial fibrillary acidic protein): PMID 23123923, 22328574, 21900575, 20542126, 23134493, 23134493
- HRH3 (histamine receptor H3): PMID 24650714, 24650714, 24776492, 24776492, 23891186
- BDNF-AS (BDNF antisense RNA): PMID 22265706, 24349101, 24289760, 24289760, 21900575, 21900575
- TXN (thioredoxin): PMID 22575841, 21188048, 24448887, 23188984, 23433050, 24650714
- CNR1 (cannabinoid receptor 1): PMID 23902406, 23352737, 20196794, 20196794, 23756131, 23644464
- ISYNA1 (inositol-3-phosphate synthase 1): PMID 21236245, 22405864, 22578701, 22366335, 20493779, 20304610
- SLC25A20 (solute carrier family 25 member 20): PMID 20464515, 23126205, 23680460, 20655376, 20144261, 20665697
- SLC7A1 (solute carrier family 7 member 1): PMID 20002063, 22440676, 20508869, 22535575, 23543836, 23399662
- SLC6A3 (solute carrier family 6 member 3): PMID 20138906, 22013238, 23042503, 21851834, 24312860, 20661705

Compound: PENTYLENETETRAZOLE
